# positive regulation of regulatory T cell differentiation

Organism: Bos taurus
Source: Gene Ontology annotations
Aspect: biological process
Evidence codes: IEA electronic annotation

Any process that activates or increases the frequency, rate or extent of differentiation of regulatory T cells.

Genes annotated directly: involved in, IEA (10):
- TGFB1 (transforming growth factor beta 1)
- DUSP10 (dual specificity phosphatase 10)
- FOXP3 (forkhead box P3)
- FOXO3 (forkhead box O3)
- AMBRA1 (autophagy and beclin 1 regulator 1)
- SOCS1 (suppressor of cytokine signaling 1)
- VSIR (V-set immunoregulatory receptor)
- KAT5 (lysine acetyltransferase 5)
- SOX12 (SRY-box transcription factor 12)
- IL4I1 (interleukin 4 induced 1)

Further genes annotated to more specific terms (1):
BOLA-DRA

Identifier: GO:0045591
Synonyms: positive regulation of regulatory T lymphocyte differentiation; positive regulation of regulatory T-cell differentiation; positive regulation of regulatory T-lymphocyte differentiation; positive regulation of suppressor T cell differentiation; positive regulation of suppressor T-cell differentiation; up regulation of regulatory T cell differentiation
Parent terms: is a positive regulation of T cell differentiation; is a regulation of regulatory T cell differentiation
Regulates: positively regulates regulatory T cell differentiation
Child terms with annotated genes: positive regulation of CD4-positive, CD25-positive, alpha-beta regulatory T cell differentiation (1)
